# negative regulation of triglyceride metabolic process (GO:0090209)

Organism: Mus musculus
Source: miEAA, GO Annotations indirect mature

microRNAs (4):
- mmu-miR-125b-1-3p
- mmu-miR-216a-5p
- mmu-miR-26a-5p
- mmu-miR-297a-5p
